# familial isolated trichomegaly

Organism: Rattus norvegicus
Source: Rat Genome Database disease ontology annotations
Evidence codes: ISO sequence orthology

An eyelid disease characterized by prolonged anagen phase of the eyelash hairs resulting in extremely long eyelashes that has material basis in homozygous or compound heterozygous mutation in the FGF5 gene on chromosome 4q21.21.

Genes annotated directly (47):
- Actb (actin, beta): ISO from ClinVar PMID:25741868
- Actl6a (actin-like 6A): ISO from ClinVar PMID:25741868
- Amer1 (APC membrane recruitment protein 1): ISO from ClinVar PMID:25741868
- Ankrd11 (ankyrin repeat domain 11): ISO from ClinVar PMID:25741868
- Arid1a (AT-rich interaction domain 1A): ISO from ClinVar PMID:25741868
- Arid1b (AT-rich interaction domain 1B): ISO from ClinVar PMID:22426309
- Atrx (ATRX, chromatin remodeler): ISO from ClinVar PMID:28492532
- Bmp4 (bone morphogenetic protein 4): ISO from ClinVar PMID:19249007
- Clcn5 (Cl-/H+ antiporter 5): ISO from ClinVar PMID:15895257
- Cltc (clathrin heavy chain): ISO from ClinVar PMID:19344873
- Col1a2 (collagen type I alpha 2 chain): ISO from ClinVar PMID:28492532
- Cplane1 (ciliogenesis and planar polarity effector complex subunit 1): ISO from ClinVar PMID:25741868
- Crebbp (CREB binding lysine acetyltransferase): ISO from ClinVar PMID:25741868
- Cul4b (cullin 4B): ISO from ClinVar PMID:10978355
- Deaf1 (DEAF1 transcription factor): ISO from ClinVar PMID:25741868
- Dyrk1a (dual specificity tyrosine phosphorylation regulated kinase 1A): ISO from ClinVar PMID:25944381
- Ep300 (EP300 lysine acetyltransferase): ISO from ClinVar PMID:25741868
- Ext1 (exostosin glycosyltransferase 1): ISO from ClinVar PMID:25741868
- Fgd1 (FYVE, RhoGEF and PH domain containing 1): ISO from ClinVar PMID:19261807
- Fgf5 (fibroblast growth factor 5): ISO from OMIM; ISO from ClinVar PMID:25741868
- Foxg1 (forkhead box G1): ISO from ClinVar PMID:25741868
- Frrs1l (ferric-chelate reductase 1-like): ISO from ClinVar PMID:23056405
- Ghsr (growth hormone secretagogue receptor): ISO from ClinVar PMID:14715843
- Grin2a (glutamate ionotropic receptor NMDA type subunit 2A): ISO from ClinVar PMID:25741868
- Hdac2 (histone deacetylase 2): ISO from ClinVar PMID:11302704
- Hnrnpk (heterogeneous nuclear ribonucleoprotein K): ISO from ClinVar PMID:25741868
- Irf2bpl (interferon regulatory factor 2 binding protein-like): ISO from ClinVar PMID:25741868
- Kat6a (lysine acetyltransferase 6A): ISO from ClinVar PMID:25741868
- Kcnq5 (potassium voltage-gated channel subfamily Q member 5): ISO from ClinVar PMID:25741868
- Klhl7 (kelch-like family member 7): ISO from ClinVar PMID:25741868
- Kmt2a (lysine methyltransferase 2A): ISO from ClinVar PMID:22795537
- Kmt2d (lysine methyltransferase 2D): ISO from ClinVar PMID:21280141
- Magel2 (MAGE family member L2): ISO from ClinVar PMID:25473036
- Mrtfb (myocardin related transcription factor B): ISO from ClinVar PMID:37013900
- Ngly1 (N-glycanase 1): ISO from ClinVar PMID:16199547
- Nipbl (NIPBL, cohesin loading factor): ISO from ClinVar PMID:15318302
- Polr3a (RNA polymerase III subunit A): ISO from ClinVar PMID:25741868
- Qars1 (glutaminyl-tRNA synthetase 1): ISO from ClinVar PMID:25741868
- Rad21 (RAD21 cohesin complex component): ISO from ClinVar PMID:25741868
- Rbbp5 (RB binding protein 5, histone lysine methyltransferase complex subunit): ISO from ClinVar PMID:25741868
- Rnaseh2a (ribonuclease H2, subunit A): ISO from ClinVar PMID:21454563
- Sacs (sacsin molecular chaperone): ISO from ClinVar PMID:18465152
- Set (Set nuclear proto-oncogene): ISO from ClinVar PMID:25741868
- Setd5 (SET domain containing 5): ISO from ClinVar PMID:25741868
- Tpp2 (tripeptidyl peptidase 2): ISO from OMIM; ISO from ClinVar PMID:25741868
- Trio (trio Rho guanine nucleotide exchange factor): ISO from ClinVar PMID:25741868
- Tsc2 (TSC complex subunit 2): ISO from ClinVar PMID:18792920

Genes annotated directly: ISO from ClinVar (6):
- Aff2 (ALF transcription elongation factor 2)
- Asxl3 (ASXL transcriptional regulator 3)
- Frmpd4 (FERM and PDZ domain containing 4)
- Rac1 (Rac family small GTPase 1)
- Rorb (RAR-related orphan receptor B)
- Smarca2 (SWI/SNF related BAF chromatin remodeling complex subunit ATPase 2)

Identifier: DOID:0111566
Synonyms: FGF5-RELATED CONDITION; long eyelashes; TCMGLY; trichomegaly
Parent terms: is a autosomal recessive disease; is a hair disease; is a eyelid disease
